cytoplasmic translational elongation
Candida albicans SC5314, Gene Ontology annotations

The successive addition of amino acid residues to a nascent polypeptide chain during protein biosynthesis in the cytoplasm.

Identifier: GO:0002182
Parent terms: is a translational elongation; part of cytoplasmic translation
Child terms with annotated genes: rescue of stalled cytosolic ribosome (7)
Aspect: biological process
Evidence codes: IDA direct assay; IEA electronic annotation; ISM sequence model

Genes annotated directly (126):
- tA(AGC)1 (tRNA-Ala): acts upstream of or within, ISM PMID:9023104
- tA(AGC)2 (tRNA-Ala): acts upstream of or within, ISM PMID:9023104
- tA(AGC)3 (tRNA-Ala): acts upstream of or within, ISM PMID:9023104
- tA(AGC)4 (tRNA-Ala): acts upstream of or within, ISM PMID:9023104
- tA(AGC)5 (tRNA-Ala): acts upstream of or within, ISM PMID:9023104
- tA(AGC)7 (tRNA-Ala): acts upstream of or within, ISM PMID:9023104
- tA(UGC)1 (tRNA-Ala): acts upstream of or within, ISM PMID:9023104
- tA(UGC)2 (tRNA-Ala): acts upstream of or within, ISM PMID:9023104
- tC(GCA)1 (tRNA-Cys): acts upstream of or within, ISM PMID:9023104
- tC(GCA)2 (tRNA-Cys): acts upstream of or within, ISM PMID:9023104
- tD(GUC)2 (tRNA-Asp): acts upstream of or within, ISM PMID:9023104
- tD(GUC)3 (tRNA-Asp): acts upstream of or within, ISM PMID:9023104
- tD(GUC)4 (tRNA-Asp): acts upstream of or within, ISM PMID:9023104
- tD(GUC)5 (tRNA-Asp): acts upstream of or within, ISM PMID:9023104
- tD(GUC)6 (tRNA-Asp): acts upstream of or within, ISM PMID:9023104
- tD(GUC)7 (tRNA-Asp): acts upstream of or within, ISM PMID:9023104
- tE(CUC)1 (tRNA-Glu): acts upstream of or within, ISM PMID:9023104
- tE(UUC)1 (tRNA-Glu): acts upstream of or within, ISM PMID:9023104
- tE(UUC)2 (tRNA-Glu): acts upstream of or within, ISM PMID:9023104
- tE(UUC)3 (tRNA-Glu): acts upstream of or within, ISM PMID:9023104
- tE(UUC)4 (tRNA-Glu): acts upstream of or within, ISM PMID:9023104
- tE(UUC)5 (tRNA-Glu): acts upstream of or within, ISM PMID:9023104
- tE(UUC)6 (tRNA-Glu): acts upstream of or within, ISM PMID:9023104
- tE(UUC)7 (tRNA-Glu): acts upstream of or within, ISM PMID:9023104
- tF(GAA)1 (tRNA-Phe): acts upstream of or within, ISM PMID:9023104
- tF(GAA)2 (tRNA-Phe): acts upstream of or within, ISM PMID:9023104
- tF(GAA)3 (tRNA-Phe): acts upstream of or within, ISM PMID:9023104
- tF(GAA)4 (tRNA-Phe): acts upstream of or within, ISM PMID:9023104
- tF(GAA)5 (tRNA-Phe): acts upstream of or within, ISM PMID:9023104
- tG(CCC)1 (tRNA-Gly): acts upstream of or within, ISM PMID:9023104
- tG(GCC)1 (tRNA-Gly): acts upstream of or within, ISM PMID:9023104
- tG(GCC)2 (tRNA-Gly): acts upstream of or within, ISM PMID:9023104
- tG(GCC)3 (tRNA-Gly): acts upstream of or within, ISM PMID:9023104
- tG(GCC)4 (tRNA-Gly): acts upstream of or within, ISM PMID:9023104
- tG(GCC)5 (tRNA-Gly): acts upstream of or within, ISM PMID:9023104
- tG(GCC)6 (tRNA-Gly): acts upstream of or within, ISM PMID:9023104
- tG(UCC)1 (tRNA-Gly): acts upstream of or within, ISM PMID:9023104
- tG(UCC)2 (tRNA-Gly): acts upstream of or within, ISM PMID:9023104
- tH(GUG)1 (tRNA-His): acts upstream of or within, ISM PMID:9023104
- tH(GUG)3 (tRNA-His): acts upstream of or within, ISM PMID:9023104
- tI(AAU)1 (tRNA-Ile): acts upstream of or within, ISM PMID:9023104
- tI(AAU)2 (tRNA-Ile): acts upstream of or within, ISM PMID:9023104
- tI(AAU)3 (tRNA-Ile): acts upstream of or within, ISM PMID:9023104
- tI(AAU)4 (tRNA-Ile): acts upstream of or within, ISM PMID:9023104
- tI(AAU)5 (tRNA-Ile): acts upstream of or within, ISM PMID:9023104
- tI(UAU)1 (tRNA-Ile): acts upstream of or within, ISM PMID:9023104
- tK(CUU)1 (tRNA-Lys): acts upstream of or within, ISM PMID:9023104
- tK(CUU)2 (tRNA-Lys): acts upstream of or within, ISM PMID:9023104
- tK(UUU)1 (tRNA-Lys): acts upstream of or within, ISM PMID:9023104
- tK(UUU)2 (tRNA-Lys): acts upstream of or within, ISM PMID:9023104
- tK(UUU)3 (tRNA-Lys): acts upstream of or within, ISM PMID:9023104
- tK(UUU)4 (tRNA-Lys): acts upstream of or within, ISM PMID:9023104
- tK(UUU)5 (tRNA-Lys): acts upstream of or within, ISM PMID:9023104
- tL(AAG)1 (tRNA-Leu): acts upstream of or within, ISM PMID:9023104
- tL(AAG)2 (tRNA-Leu): acts upstream of or within, ISM PMID:9023104
- tL(CAA)1 (tRNA-Leu): acts upstream of or within, ISM PMID:9023104
- tL(CAA)2 (tRNA-Leu): acts upstream of or within, ISM PMID:9023104
- tL(CAA)3 (tRNA-Leu): acts upstream of or within, ISM PMID:9023104
- tL(CAA)4 (tRNA-Leu): acts upstream of or within, ISM PMID:9023104
- tL(CAA)5 (tRNA-Leu): acts upstream of or within, ISM PMID:9023104
- tL(CAA)6 (tRNA-Leu): acts upstream of or within, ISM PMID:9023104
- tL(UAA)1 (tRNA-Leu): acts upstream of or within, ISM PMID:9023104
- tL(UAA)2 (tRNA-Leu): acts upstream of or within, ISM PMID:9023104
- tL(UAA)3 (tRNA-Leu): acts upstream of or within, ISM PMID:9023104
- tL(UAA)4 (tRNA-Leu): acts upstream of or within, ISM PMID:9023104
- tL(UAA)5 (tRNA-Leu): acts upstream of or within, ISM PMID:9023104
- tM(CAU)1 (tRNA-Met): acts upstream of or within, ISM PMID:9023104
- tM(CAU)2 (tRNA-Met): acts upstream of or within, ISM PMID:9023104
- tM(CAU)3 (tRNA-Met): acts upstream of or within, ISM PMID:9023104
- tM(CAU)4 (tRNA-Met): acts upstream of or within, ISM PMID:9023104
- tN(GUU)1 (tRNA-Asn): acts upstream of or within, ISM PMID:9023104
- tN(GUU)2 (tRNA-Asn): acts upstream of or within, ISM PMID:9023104
- tN(GUU)3 (tRNA-Asn): acts upstream of or within, ISM PMID:9023104
- tN(GUU)4 (tRNA-Asn): acts upstream of or within, ISM PMID:9023104
- tP(AGG)1 (tRNA-Pro): acts upstream of or within, ISM PMID:9023104
- tP(UGG)1 (tRNA-Pro): acts upstream of or within, ISM PMID:9023104
- tP(UGG)2 (tRNA-Pro): acts upstream of or within, ISM PMID:9023104
- tP(UGG)3 (tRNA-Pro): acts upstream of or within, ISM PMID:9023104
- tP(UGG)4 (tRNA-Pro): acts upstream of or within, ISM PMID:9023104
- tP(UGG)5 (tRNA-Pro): acts upstream of or within, ISM PMID:9023104
- tQ(CUG)1 (tRNA-Gln): acts upstream of or within, ISM PMID:9023104
- tQ(UUG)1 (tRNA-Gln): acts upstream of or within, ISM PMID:9023104
- tQ(UUG)3 (tRNA-Gln): acts upstream of or within, ISM PMID:9023104
- tQ(UUG)4 (tRNA-Gln): acts upstream of or within, ISM PMID:9023104
- tQ(UUG)5 (tRNA-Gln): acts upstream of or within, ISM PMID:9023104
- tR(ACG)1 (tRNA-Arg): acts upstream of or within, ISM PMID:9023104
- tR(ACG)2 (tRNA-Arg): acts upstream of or within, ISM PMID:9023104
- tR(CCG)1 (tRNA-Arg): acts upstream of or within, ISM PMID:9023104
- tR(CCU)1 (tRNA-Arg): acts upstream of or within, ISM PMID:9023104
- tR(UCU)1 (tRNA-Arg): acts upstream of or within, ISM PMID:9023104
- tR(UCU)2 (tRNA-Arg): acts upstream of or within, ISM PMID:9023104
- tR(UCU)3 (tRNA-Arg): acts upstream of or within, ISM PMID:9023104
- tR(UCU)4 (tRNA-Arg): acts upstream of or within, ISM PMID:9023104
- tR(UCU)5 (tRNA-Arg): acts upstream of or within, ISM PMID:9023104
- tS(AGA)1 (tRNA-Ser): acts upstream of or within, ISM PMID:9023104
- tS(AGA)2 (tRNA-Ser): acts upstream of or within, ISM PMID:9023104
- tS(AGA)3 (tRNA-Ser): acts upstream of or within, ISM PMID:9023104
- tS(AGA)4 (tRNA-Ser): acts upstream of or within, ISM PMID:9023104
- tS(CAG)1 (tRNA-Ser): acts upstream of or within, IDA PMID:8371978; ISM PMID:9023104
- tS(CGA)1 (tRNA-Ser): acts upstream of or within, ISM PMID:9023104
- tS(GCU)1 (tRNA-Ser): acts upstream of or within, ISM PMID:9023104
- tS(GCU)2 (tRNA-Ser): acts upstream of or within, ISM PMID:9023104
- tS(UGA)1 (tRNA-Ser): acts upstream of or within, ISM PMID:9023104
- tS(UGA)2 (tRNA-Ser): acts upstream of or within, ISM PMID:9023104
- tS(UGA)3 (tRNA-Ser): acts upstream of or within, ISM PMID:9023104
- tT(AGU)1 (tRNA-Thr): acts upstream of or within, ISM PMID:9023104
- tT(AGU)3 (tRNA-Thr): acts upstream of or within, ISM PMID:9023104
- tT(AGU)4 (tRNA-Thr): acts upstream of or within, ISM PMID:9023104
- tT(AGU)6 (tRNA-Thr): acts upstream of or within, ISM PMID:9023104
- tT(CGU)1 (tRNA-Thr): acts upstream of or within, ISM PMID:9023104
- tT(UGU)1 (tRNA-Thr): acts upstream of or within, ISM PMID:9023104
- tT(UGU)2 (tRNA-Thr): acts upstream of or within, ISM PMID:9023104
- tV(AAC)1 (tRNA-Val): acts upstream of or within, ISM PMID:9023104
- tV(AAC)2 (tRNA-Val): acts upstream of or within, ISM PMID:9023104
- tV(AAC)3 (tRNA-Val): acts upstream of or within, ISM PMID:9023104
- tV(AAC)4 (tRNA-Val): acts upstream of or within, ISM PMID:9023104
- tV(AAC)5 (tRNA-Val): acts upstream of or within, ISM PMID:9023104
- tV(AAC)6 (tRNA-Val): acts upstream of or within, ISM PMID:9023104
- tV(CAC)1 (tRNA-Val): acts upstream of or within, ISM PMID:9023104
- tV(UAC)1 (tRNA-Val): acts upstream of or within, ISM PMID:9023104
- tW(CCA)1 (tRNA-Trp): acts upstream of or within, ISM PMID:9023104
- tW(CCA)2 (tRNA-Trp): acts upstream of or within, ISM PMID:9023104
- tY(GUA)1 (tRNA-Tyr): acts upstream of or within, ISM PMID:9023104
- tY(GUA)2 (tRNA-Tyr): acts upstream of or within, ISM PMID:9023104
- tY(GUA)3 (tRNA-Tyr): acts upstream of or within, ISM PMID:9023104
- tY(GUA)4 (tRNA-Tyr): acts upstream of or within, ISM PMID:9023104

Genes annotated directly: acts upstream of or within, IEA (4):
CAM1-1, RPP2A, RPP2B, TEF1

Further genes annotated to more specific terms (7):
- ASC1 (40S ribosomal protein RACK1)
- CAALFM_C207610CA (uncharacterized protein)
- CAALFM_C601350WA (E3 ubiquitin-protein ligase)
- CAALFM_C704260WA (ribosome dissociation factor GTPase)
- CAALFM_CR01820WA (uncharacterized protein)
- CAALFM_CR03330WA (uncharacterized protein)
- DOM34
